GO term: nucleotide metabolic process
Species: Arabidopsis thaliana
Database: Gene Ontology annotations
Description: The chemical reactions and pathways involving a nucleotide, a nucleoside that is esterified with (ortho)phosphate or an oligophosphate at any hydroxyl group on the glycose moiety; may be mono-, di- or triphosphate; this definition includes cyclic nucleotides (nucleoside cyclic phosphates).
Identifier: GO:0009117
Synonyms: nucleotide metabolism
Parent terms: is a nucleoside phosphate metabolic process
Child terms with annotated genes: purine nucleotide metabolic process (210); pyrimidine nucleotide metabolic process (36); nucleotide biosynthetic process (133); nucleotide catabolic process (75); cyclic nucleotide metabolic process (8); ribonucleotide metabolic process (173); 2'-deoxyribonucleotide metabolic process (13); diadenosine polyphosphate metabolic process (10); nicotinamide nucleotide metabolic process (109); flavin adenine dinucleotide metabolic process (6)
Aspect: biological process
Evidence codes: IEA electronic annotation; TAS traceable author statement

Genes annotated directly (2):
- AGK2 (guanylate kinase): acts upstream of or within, TAS PMID:10632732 | involved in, IEA
- GK-1 (guanylate kinase 1): acts upstream of or within, TAS PMID:10632732 | involved in, IEA

Further genes annotated to more specific terms (262):
ADK1, ADK2, ADSS, AO, APT1, APT2, APT3, APT4, APT5, APTX, ASE1, ASE2, ASE3, AT1G04280, AT1G12000, AT1G12230, AT1G16350, AT1G17410, AT1G20950, AT1G22170, AT1G29870, AT1G29880, AT1G30680, AT1G30820, AT1G31220,
AT1G36280, AT1G47370, AT1G47845, AT1G51650, AT1G55090, AT1G56190, AT1G63290, AT1G63660, AT1G64190, AT1G70570, AT1G76550, AT1G79470, AT2G05140, AT2G07698, AT2G07741, AT2G19680, AT2G21550, AT2G34890, AT2G35040, AT2G35390, AT2G36580, AT2G37690, AT2G42910, AT2G44530, AT2G45290,
AT3G01850, AT3G02360, AT3G04050, AT3G06200, AT3G10030, AT3G18680, AT3G25400, AT3G25960, AT3G49160, AT3G52990, AT3G54470, AT3G55650, AT3G55810, AT3G60180, AT3G60750, AT3G60961, AT4G00895, AT4G02120, AT4G13720, AT4G17360, AT4G18440, AT4G18930, AT4G18940, AT4G20320, AT4G23895,
AT4G23900, AT4G25280, AT4G26210, AT4G26390, AT4G29480, AT5G03430, AT5G08340, AT5G08570, AT5G08670, AT5G08680, AT5G08690, AT5G14590, AT5G19150, AT5G23330, AT5G40270, AT5G40290, AT5G41670, AT5G42740, AT5G44520, AT5G47030, AT5G47435, AT5G48960, AT5G50370, AT5G56350, AT5G58330,
AT5G63680, ATHXK4, AtMg00040, atp1, ATP3, ATP4, ATP5, ATP6-1, atp6-2, atp9, atpA, atpB, ATPC1, ATPC2, ATPD, atpE, atpF, atpH, atpI, ATPQ, c-NAD-MDH1, c-NAD-MDH2, c-NAD-MDH3, CARA, cICDH,
CRSH, CRY1, CRY2, DUT1, EMB2024, emb2742, EMB3119, ENO1, ENOC, FAC1, FBA1, FBA2, FBA4, FBA5, FBA6, FBA7, FBA8, FMN/FHY, G6PD1, G6PD2, G6PD3, G6PD4, G6PD5, G6PD6, GAPC1,
GAPC2, GAPCP-1, GAPCP-2, GC1, HGPT, HINT3, HINT4, HIT3, HKL1, HKL3, HXK1, HXK2, HXK3, ICDH, iPGAM1, iPGAM2, LOS2, MEE51, NADK1, NADK2, NADK3, NADP-ME2, NAPRT1, NAPRT2, NDPK1,
NDPK2, NDPK3, NIC1, NIC2, NIC3, NMNAT, NOGC1, NUDT12, NUDT16, NUDT17, NUDT18, NUDT21, NUDT4, NUDX1, NUDX13, NUDX19, NUDX25, PARG2, PDE334, PDE345, PEPR1, PFK1, PFK2, PFK3, PFK4,
PFK5, PFK6, PFK7, PGI1, PGK, PGK1, PGL1, PGL2, PGL4, PGL5, PGM, PHS1, PKP-ALPHA, PKP-BETA1, PKp3, PPOX, PRS2, PRS3, PSKR1, PUR2, PUR4, PUR5, PUR7, PYR4, PYR6,
PYRB, PYRD, QPT, QS, RNR1, RNR2A, RPE, RPI2, RSH1, RSH2, RSH3, RSW10, SDP6, TEJ, THFS, THY-1, THY-2, TIM, TK1a, TK1b, TPI, TRA2, UK/UPRT1, UKL2, UKL3,
UKL4, UKL5, UPP, VAB1, VAB2, VAB3, VHA-A, VHA-A2, VHA-A3, VMA10, WAKL10, ZEU1
